# viral infectious disease

Organism: Xenopus tropicalis
Source: Alliance of Genome Resources disease annotations
Further genes annotated only to more specific terms: 489
Evidence codes: IEA electronic annotation

A disease by infectious agent that results in infection, has material basis in Viruses.

Associated genes (62):
- igf2r (insulin like growth factor 2 receptor): implicated via orthology, IEA based on Igf2r (Rno)
- tnf (tumor necrosis factor): marker via orthology, IEA based on TNF (Hsa) | implicated via orthology, IEA based on TNF (Hsa)
- MGC89221 (MGC89221 protein): implicated via orthology, IEA based on CG8492 (Dme)
- ifnl3.4 (interferon lambda 3 gene 4): marker via orthology, IEA based on IFNL1 (Hsa)
- il2rb (interleukin 2 receptor subunit beta): marker via orthology, IEA based on IL2RB (Hsa)
- muc5ac (mucin 5AC, oligomeric mucus/gel-forming): marker via orthology, IEA based on MUC5AC (Hsa)
- postn (periostin, osteoblast specific factor): marker via orthology, IEA based on POSTN (Hsa)
- ccr2 (chemokine (C-C motif) receptor 2): marker via orthology, IEA based on CCR5 (Hsa)
- vdr (vitamin D receptor): implicated via orthology, IEA based on VDR (Hsa)
- ube2h (ubiquitin conjugating enzyme E2 H): implicated via orthology, IEA based on UbcE2H (Dme)
- ehmt2 (euchromatic histone-lysine N-methyltransferase 2): implicated via orthology, IEA based on G9a (Dme)
- il9 (interleukin 9): marker via orthology, IEA based on IL9 (Hsa)
- plat (plasminogen activator, tissue): marker via orthology, IEA based on Plat (Rno)
- cat (catalase, gene 1): marker via orthology, IEA based on CAT (Hsa)
- LOC100492134 (complement C3): implicated via orthology, IEA based on C3 (Hsa)
- LOC100491908 (histo-blood group ABO system transferase): implicated via orthology, IEA based on ABO (Hsa)
- cebpb (CCAAT enhancer binding protein beta): implicated via orthology, IEA based on Cebpb (Mmu)
- nos2 (nitric oxide synthase 2): implicated via orthology, IEA based on NOS2 (Hsa)
- ehmt1 (euchromatic histone-lysine N-methyltransferase 1): implicated via orthology, IEA based on G9a (Dme)
- LOC101734074 (interferon lambda-3): marker via orthology, IEA based on IFNL1 (Hsa)
- LOC100497762 (complement C3): implicated via orthology, IEA based on C3 (Hsa)
- cxcr3.2 (C-X-C motif chemokine receptor 3 gene 2): marker via orthology, IEA based on CXCR3 (Hsa)
- il4r (interleukin 4 receptor): implicated via orthology, IEA based on IL4R (Hsa)
- adam13 (ADAM metallopeptidase domain 13): implicated via orthology, IEA based on ADAM33 (Hsa)
- LOC101734099 (complement C3): implicated via orthology, IEA based on C3 (Hsa)
- cxcl9 (C-X-C motif chemokine ligand 9): marker via orthology, IEA based on CXCL10 (Hsa), Cxcl10 (Rno)
- gria1 (glutamate receptor, ionotropic, AMPA 1): marker via orthology, IEA based on Gria1 (Rno)
- bcl2 (B-cell CLL/lymphoma 2): marker via orthology, IEA based on BCL2 (Hsa)
- LOC108647333 (mucin-2-like): marker via orthology, IEA based on MUC5AC (Hsa)
- abo (ABO, alpha 1-3-N-acetylgalactosaminyltransferase and alpha 1-3-galactosyltransferase): implicated via orthology, IEA based on ABO (Hsa)
- epx (eosinophil peroxidase): marker via orthology, IEA based on MPO (Hsa)
- muc1 (mucin 1, cell surface associated): marker via orthology, IEA based on MUC1 (Hsa)
- grin2a (glutamate receptor, ionotropic, N-methyl D-aspartate 2A): marker via orthology, IEA based on Grin2a (Rno)
- c3 (complement C3): implicated via orthology, IEA based on C3 (Hsa)
- LOC101734966 (interferon lambda-3): marker via orthology, IEA based on IFNL1 (Hsa)
- LOC100329164 (interferon lambda3): marker via orthology, IEA based on IFNL1 (Hsa)
- LOC108646250 (complement C3): implicated via orthology, IEA based on C3 (Hsa)
- dock8 (dedicator of cytokinesis 8): implicated via orthology, IEA based on DOCK8 (Hsa)
- ifng (interferon gamma): marker via orthology, IEA based on Ifng (Rno)
- aicda (activation-induced cytidine deaminase): marker via orthology, IEA based on AICDA (Hsa)
- cat.3 (catalase, gene 3): marker via orthology, IEA based on CAT (Hsa)
- abo.4 (ABO, alpha 1-3-N-acetylgalactosaminyltransferase and alpha 1-3-galactosyltransferase gene 4): implicated via orthology, IEA based on ABO (Hsa)
- LOC100491742 (histo-blood group ABO system transferase): implicated via orthology, IEA based on ABO (Hsa)
- LOC100491571 (histo-blood group ABO system transferase): implicated via orthology, IEA based on ABO (Hsa)
- LOC116406760 (histo-blood group ABO system transferase-like): implicated via orthology, IEA based on ABO (Hsa)
- bcl2l1 (BCL2 like 1): marker via orthology, IEA based on BCL2L1 (Hsa)
- LOC105948365 (uncharacterized LOC105948365): implicated via orthology, IEA based on IL4R (Hsa)
- LOC100492907 (histo-blood group ABO system transferase): implicated via orthology, IEA based on ABO (Hsa)
- LOC100491968 (complement C3): implicated via orthology, IEA based on C3 (Hsa)
- nfkbia (NFKB inhibitor alpha): implicated via orthology, IEA based on NFKBIA (Hsa)
- casp1 (caspase 1): marker via orthology, IEA based on CASP1 (Hsa)
- abo.2 (ABO, alpha 1-3-N-acetylgalactosaminyltransferase and alpha 1-3-galactosyltransferase gene 2): implicated via orthology, IEA based on ABO (Hsa)
- il6 (interleukin 6): marker via orthology, IEA based on IL6 (Hsa)
- cd14 (CD14 molecule): implicated via orthology, IEA based on CD14 (Hsa)
- LOC100492966 (A.superbus venom factor 1): implicated via orthology, IEA based on C3 (Hsa)
- cat.2 (catalase, gene 2): marker via orthology, IEA based on CAT (Hsa)
- cxcl10 (C-X-C motif chemokine ligand 10): marker via orthology, IEA based on CXCL10 (Hsa), Cxcl10 (Rno)
- LOC101734865 (histo-blood group ABO system transferase): implicated via orthology, IEA based on ABO (Hsa)
- ccl5 (chemokine (C-C motif) ligand 5): marker via orthology, IEA based on CCL5 (Hsa) | implicated via orthology, IEA based on CCL5 (Hsa)
- LOC100497914 (complement C3): implicated via orthology, IEA based on C3 (Hsa)
- ifnl3 (interferon lambda 3 gene 1): marker via orthology, IEA based on IFNL1 (Hsa)
- mpo (myeloperoxidase): marker via orthology, IEA based on MPO (Hsa)

Identifier: DOID:934
Synonyms: Viral Disease; viral diseases; Viral Infection; viral infections; Viral Infectious Diseases; Virus Disease
Parent terms: is a disease by infectious agent
Child terms with annotated genes: polyomavirus-associated nephropathy (2); adult T-cell leukemia/lymphoma (14); immunodeficiency 31B (1); viral pneumonia (6); hand, foot and mouth disease (2); vestibular neuronitis (4); respiratory syncytial virus infectious disease (37); viral hepatitis (166); acute disseminated encephalomyelitis (3); chronic fatigue syndrome (16); viral exanthem (1); DNA Virus Infections (157); Viral Skin Diseases (43); Opportunistic Infections (99); RNA Virus Infections (394); Central Nervous System Viral Diseases (24); Sexually Transmitted Diseases (160); Slow Virus Diseases (57); Tumor Virus Infections (69); Viral Eye Infections (3); Arbovirus Infections (53)
